# PD128153

Organism: Homo sapiens
Source: Probes & Drugs

Targets (5):
- CDK5 (cyclin dependent kinase 5): biochemical pActivity 7.46
- CDK5R1 (cyclin dependent kinase 5 regulatory subunit 1): biochemical pActivity 7.46
- DYRK1A (dual specificity tyrosine phosphorylation regulated kinase 1A): biochemical pActivity 5.66
- GSK3-BETA: biochemical pActivity 8.15
- GSK3A (glycogen synthase kinase 3 alpha): biochemical pActivity 8.15
